# Pulse

Organism: Homo sapiens
Source: Enrichr library PhenGenI Association 2021
Set type: genes mapped to variants associated with a trait
Resource: https://www.ncbi.nlm.nih.gov/gap/phegeni

Genes (126):
- ADGRL4 (adhesion G protein-coupled receptor L4)
- AEBP2 (AE binding protein 2)
- AFF2 (ALF transcription elongation factor 2)
- AK2P1 (adenylate kinase 2 pseudogene 1)
- ALDH1A1 (aldehyde dehydrogenase 1 family member A1)
- ANOS1 (anosmin 1)
- ARHGAP19 (Rho GTPase activating protein 19)
- ARHGAP19-SLIT1 (ARHGAP19-SLIT1 readthrough (NMD candidate))
- ARHGAP24 (Rho GTPase activating protein 24)
- ARHGAP44 (Rho GTPase activating protein 44)
- ATG12P2 (autophagy related 12 pseudogene 2)
- BMP2 (bone morphogenetic protein 2)
- C6orf118 (chromosome 6 open reading frame 118)
- CABCOCO1 (ciliary associated calcium binding coiled-coil 1)
- CACNA2D3 (calcium voltage-gated channel auxiliary subunit alpha2delta 3)
- CAMK4 (calcium/calmodulin dependent protein kinase IV)
- CASC20 (cancer susceptibility 20)
- CCT7P2 (chaperonin containing TCP1 subunit 7 pseudogene 2)
- CDC42P6 (CDC42 pseudogene 6)
- CDC42SE2 (CDC42 small effector 2)
- CDC50CP (CDC50 family member C, pseudogene)
- CDH7 (cadherin 7)
- CENPC (centromere protein C)
- CMSS1 (cms1 ribosomal small subunit homolog)
- COL8A1 (collagen type VIII alpha 1 chain)
- CTNNA3 (catenin alpha 3)
- DAOA-AS1 (DAOA antisense RNA 1)
- DCTN6 (dynactin subunit 6)
- DDX18P4 (DEAD-box helicase 18 pseudogene 4)
- EFNA5 (ephrin A5)
- FAM120A2P (family with sequence similarity 120A2, pseudogene)
- FAM181A-AS1 (FAM181A antisense RNA 1)
- FAR2 (fatty acyl-CoA reductase 2)
- FILIP1L (filamin A interacting protein 1 like)
- FNDC1 (fibronectin type III domain containing 1)
- GAPDHP15 (glyceraldehyde-3-phosphate dehydrogenase pseudogene 15)
- GAPDHP65 (glyceraldehyde 3 phosphate dehydrogenase pseudogene 65)
- GOT2P1 (GOT2 pseudogene 1)
- GPR101 (G protein-coupled receptor 101)
- HDAC9 (histone deacetylase 9)
- HMGB1P12 (high mobility group box 1 pseudogene 12)
- HMGB3P3 (high mobility group box 3 pseudogene 3)
- HSPD1P22 (heat shock protein family D (Hsp60) member 1 pseudogene 22)
- HTR2C (5-hydroxytryptamine receptor 2C)
- ICE1 (interactor of little elongation complex ELL subunit 1)
- IDS (iduronate 2-sulfatase)
- IGF1 (insulin like growth factor 1)
- IRAK4 (interleukin 1 receptor associated kinase 4)
- KCNE4 (potassium voltage-gated channel subfamily E regulatory subunit 4)
- KHDRBS2 (KH RNA binding domain containing, signal transduction associated 2)
- KIF2A (kinesin family member 2A)
- KRT18P36 (keratin 18 pseudogene 36)
- KRT18P63 (keratin 18 pseudogene 63)
- KRT18P66 (keratin 18 pseudogene 66)
- LINC00276 (long independently transcribed non-coding RNA 276)
- LINC00499 (long independently transcribed non-coding RNA 499)
- LINC00871 (long independently transcribed non-coding RNA 871)
- LINC01186 (long independently transcribed non-coding RNA 1186)
- LINC01233 (long independently transcribed non-coding RNA 1233)
- LMNTD1 (lamin tail domain containing 1)
- LOC100130331 (POTE ankyrin domain family, member F pseudogene)
- LOC101927391
- LOC101928989
- LOC102724766
- LOC400800
- LYRM7 (LYR motif containing 7)
- MAML3 (mastermind like transcriptional coactivator 3)
- MEF2C (myocyte enhancer factor 2C)
- MGST2 (microsomal glutathione S-transferase 2)
- MIOS (meiosis regulator for oocyte development)
- MIR99AHG (mir-99a-let-7c cluster host gene)
- MTND2P19 (MT-ND2 pseudogene 19)
- MTND5P30 (MT-ND5 pseudogene 30)
- NACAP9 (NACA pseudogene 9)
- NCOR1P3 (NCOR1 pseudogene 3)
- NMTRL-TAA2-1 (nuclear-encoded mitochondrial tRNA-Leu (TAA) 2-1)
- NOCT (nocturnin)
- NR4A2 (nuclear receptor subfamily 4 group A member 2)
- NRIP1 (nuclear receptor interacting protein 1)
- NT5C3AP1 (NT5C3A pseudogene 1)
- PABPC1P11 (poly(A) binding protein cytoplasmic 1 pseudogene 11)
- PARVA (parvin alpha)
- PGAM5P1 (PGAM family member 5, mitochondrial serine/threonine protein phosphatase pseudogene 1)
- PMCH (pro-melanin concentrating hormone)
- POLD2P1 (DNA polymerase delta 2, accessory subunit pseudogene 1)
- PPARGC1A (PPARG coactivator 1 alpha)
- PPP1R16B (protein phosphatase 1 regulatory subunit 16B)
- PPP1R1AP2 (protein phosphatase 1 regulatory inhibitor subunit 1A pseudogene 2)
- PRIMA1 (proline rich membrane anchor 1)
- PRPF19P1 (PRPF19 pseudogene 1)
- PUS7P1 (pseudouridylate synthase 7 pseudogene 1)
- QKI (QKI, KH domain containing RNA binding)
- RAC1P4 (Rac family small GTPase 1 pseudogene 4)
- RBBP4P4 (RBBP4 pseudogene 4)
- RBMX2P1 (RBMX2 pseudogene 1)
- RGMB (repulsive guidance molecule BMP co-receptor b)
- RMST (rhabdomyosarcoma 2 associated transcript)
- RPL10L (ribosomal protein L10 like)
- RPL21P46 (ribosomal protein L21 pseudogene 46)
- RPL21P69 (ribosomal protein L21 pseudogene 69)
- RPL23P3 (ribosomal protein L23 pseudogene 3)
- RPL29P27 (ribosomal protein L29 pseudogene 27)
- RPL7P45 (ribosomal protein L7 pseudogene 45)
- RPL9P13 (ribosomal protein L9 pseudogene 13)
- RPS23P3 (ribosomal protein S23 pseudogene 3)
- RPS26P51 (ribosomal protein S26 pseudogene 51)
- RPS6P24 (ribosomal protein S6 pseudogene 24)
- RPSAP20 (ribosomal protein SA pseudogene 20)
- RPSAP23 (ribosomal protein SA pseudogene 23)
- RPSAP35 (ribosomal protein SA pseudogene 35)
- RYR2 (ryanodine receptor 2)
- SERTM2 (serine rich and transmembrane domain containing 2)
- SLC35A5 (solute carrier family 35 member A5)
- SLC39A8 (solute carrier family 39 member 8)
- SYF2P1 (SYF2 pre-mRNA splicing factor pseudogene 1)
- TACSTD2 (tumor associated calcium signal transducer 2)
- TEAD1 (TEA domain transcription factor 1)
- TMEM114 (transmembrane protein 114)
- TMEM232 (transmembrane protein 232)
- TMEM26 (transmembrane protein 26)
- TRPC5 (transient receptor potential cation channel subfamily C member 5)
- TRPS1 (transcriptional repressor GATA binding 1)
- VN1R70P (vomeronasal 1 receptor 70 pseudogene)
- VN1R86P (vomeronasal 1 receptor 86 pseudogene)
- ZNF90P3 (zinc finger protein 90 pseudogene 3)
- ZP4 (zona pellucida glycoprotein 4)
